Organism: Homo sapiens
Source: Enrichr library Enrichr Users Contributed Lists 2020
Set type: gene lists contributed by users
Resource: https://maayanlab.cloud/Enrichr

Up-regulated or higher (105):
TLR1, SPATA31A5, TMEM156, MSRB3, SPATA31A3, RAPGEF4, F2R, CLDN10, GLT1D1, ITGA1, MYOF, CCK, PRRT4, UPK3A, PSG4, RNASE6, SLC47A1, ORM2, SLC47A2, CEACAM5, PSG8, LDLRAD3, TMEM71, SPATA31C1, SLCO4C1,
TPD52L1, SYT6, FAM229B, ZBTB40, CCDC62, NRG4, S100A9, CYBB, FAM163A, PROK2, PNOC, SLC4A4, KCND2, REPS2, CLEC5A, SLC16A10, ORM1, TAGAP, PLEKHA6, LPXN, SORT1, CECR2, PTCRA, IL16, DTX4,
SPATA31C2, SULT1B1, SLC22A4, PSG6, CKAP4, TGFB2, PLXNC1, IL18RAP, HTR7, PSG1, ADAMTS15, IKZF3, CADM1, MAML2, OTOA, PCOLCE2, ARID5B, PRG2, CYTIP, CPXM1, PSG3, TMTC2, NLRC4, TMCC3, SPATA31A7,
GRIA3, FGL2, SPATA31A1, IQGAP2, CEACAM7, PLA2G1B, SPRY4, LYZ, LOXHD1, TBXAS1, ARL4C, CEACAM6, SLAMF8, QRFPR, PSG7, ALDH1A1, CEACAM1, PRAM1, SPATA31A6, S100A8, SPRY1, CD101, EYA1, PSG9, PLEKHG5,
TLR6, SPATA31E1, IGSF6, ARHGAP24, HK3

Gene set: THP1 ZBTB40
